Organism: Danio rerio
Source: FishEnrichr library GO Biological Process 2018
Set type: genes annotated to a Gene Ontology biological process

Genes (17):
- pdzd7a (PDZ domain containing 7a)
- chm (CHM Rab escort protein)
- whrnb (whirlin b)
- ap1b1 (adaptor related protein complex 1 subunit beta 1)
- atoh1b (atonal bHLH transcription factor 1b)
- pdzd7b (PDZ domain containing 7b)
- whrna (whirlin a)
- pcdh15a (protocadherin-related 15a)
- mib1 (MIB E3 ubiquitin protein ligase 1)
- myo6b (myosin VIb)
- tomt (transmembrane O-methyltransferase)
- atoh1a (atonal bHLH transcription factor 1a)
- ush1c (Usher syndrome 1C)
- cdh23 (cadherin related 23)
- prox1a (prospero homeobox 1a)
- crb3a (crumbs cell polarity complex component 3a)
- myo7aa (myosin VIIAa)

Set: hair cell differentiation (GO:0035315)
